Germ Cell Cancer
Homo sapiens, Enrichr library DisGeNET

Set type: genes associated with a disease
Resource: https://www.disgenet.org

Genes (35):
- PHC1 (polyhomeotic homolog 1)
- ATF7IP (activating transcription factor 7 interacting protein)
- CD9 (CD9 molecule)
- TP53 (tumor protein p53)
- CRIPTO (cripto, EGF-CFC family member)
- BUB1B (BUB1 mitotic checkpoint serine/threonine kinase B)
- POU5F1 (POU class 5 homeobox 1)
- KITLG (KIT ligand)
- MIR34A (microRNA 34a)
- TDG (thymine DNA glycosylase)
- ERCC1 (ERCC excision repair 1, endonuclease non-catalytic subunit)
- SCNN1A (sodium channel epithelial 1 subunit alpha)
- SOX2 (SRY-box transcription factor 2)
- ESR1 (estrogen receptor 1)
- IDH2 (isocitrate dehydrogenase (NADP(+)) 2)
- DMRT1 (doublesex and mab-3 related transcription factor 1)
- EGFR (epidermal growth factor receptor)
- FGF4 (fibroblast growth factor 4)
- MIR511 (microRNA 511)
- SLC22A3 (solute carrier family 22 member 3)
- MIR371A (microRNA 371a)
- BLMH (bleomycin hydrolase)
- IGHV1-12 (immunoglobulin heavy variable 1-12 (pseudogene))
- SLC2A3 (solute carrier family 2 member 3)
- GDF3 (growth differentiation factor 3)
- DPPA3 (developmental pluripotency associated 3)
- XPA (XPA, DNA damage recognition and repair factor)
- IDH1 (isocitrate dehydrogenase (NADP(+)) 1)
- KRAS (KRas proto-oncogene, GTPase)
- ERCC4 (ERCC excision repair 4, endonuclease catalytic subunit)
- TET1 (tet methylcytosine dioxygenase 1)
- NANOG (Nanog homeobox)
- KIT (KIT proto-oncogene, receptor tyrosine kinase)
- CRIPTO3 (cripto, EGF-CFC family member 3)
- TRIP13 (thyroid hormone receptor interactor 13)
